# combined dystonia

Organism: Homo sapiens
Source: GenCC gene-disease validity submissions

Genes (1):
- DRD2 (dopamine receptor D2): moderate (autosomal dominant, PanelApp Australia) PMID:33200438 PMID:34145635

Identifier: MONDO:0020065
